# WM35

Organism: Homo sapiens
Source: Harmonizome dataset Sanger Dependency Map Cancer Cell Line Proteomics
Set type: cell line
Association: gene-cell line associations by differential expression of genes across cell lines
Measurement: protein expression by mass spectrometry

Higher abundance (100):
- ABHD14B (abhydrolase domain containing 14B)
- ACOT7 (acyl-CoA thioesterase 7)
- ACSL1 (acyl-CoA synthetase long chain family member 1)
- ACY1 (aminoacylase 1)
- AHDC1 (AT-hook DNA binding motif containing 1)
- AMDHD2 (amidohydrolase domain containing 2)
- APEH (acylaminoacyl-peptide hydrolase)
- APOE (apolipoprotein E)
- ARHGAP29 (Rho GTPase activating protein 29)
- ASB6 (ankyrin repeat and SOCS box containing 6)
- ATOX1 (antioxidant 1 copper chaperone)
- ATP6V1A (ATPase H+ transporting V1 subunit A)
- ATP6V1B2 (ATPase H+ transporting V1 subunit B2)
- ATP6V1E1 (ATPase H+ transporting V1 subunit E1)
- ATP6V1G1 (ATPase H+ transporting V1 subunit G1)
- ATP6V1H (ATPase H+ transporting V1 subunit H)
- CAPG (capping actin protein, gelsolin like)
- CASP1 (caspase 1)
- CBR3 (carbonyl reductase 3)
- CD109 (CD109 molecule)
- CDK2 (cyclin dependent kinase 2)
- CDON (cell adhesion associated, oncogene regulated)
- COL10A1 (collagen type X alpha 1 chain)
- CSPG4 (chondroitin sulfate proteoglycan 4)
- CTSB (cathepsin B)
- CTSD (cathepsin D)
- CYGB (cytoglobin)
- DCPS (decapping enzyme, scavenger)
- FAH (fumarylacetoacetate hydrolase)
- FAHD2A (fumarylacetoacetate hydrolase domain containing 2A)
- FKBP1A (FKBP prolyl isomerase 1A)
- GAPDHS (glyceraldehyde-3-phosphate dehydrogenase, spermatogenic)
- GJA1 (gap junction protein alpha 1)
- GMPR (guanosine monophosphate reductase)
- GOLGA4 (golgin A4)
- GSN (gelsolin)
- GSTO1 (glutathione S-transferase omega 1)
- HEMK2 (HemK methyltransferase 2, ETF1 glutamine and histone H4 lysine)
- HEXA (hexosaminidase subunit alpha)
- HEXB (hexosaminidase subunit beta)
- HK2 (hexokinase 2)
- IGSF8 (immunoglobulin superfamily member 8)
- ITPK1 (inositol-tetrakisphosphate 1-kinase)
- KANK1 (KN motif and ankyrin repeat domains 1)
- KIAA0930 (KIAA0930)
- LGALS3 (galectin 3)
- LOC105378547
- LRPAP1 (LDL receptor related protein associated protein 1)
- MAFF (MAF bZIP transcription factor F)
- MAGED2 (MAGE family member D2)
- MAP4 (microtubule associated protein 4)
- MAPK1 (mitogen-activated protein kinase 1)
- MED15 (mediator complex subunit 15)
- MFGE8 (milk fat globule EGF and factor V/VIII domain containing)
- MPG (N-methylpurine DNA glycosylase)
- MYO5A (myosin VA)
- MYO9B (myosin IXB)
- NAGA (alpha-N-acetylgalactosaminidase)
- NGFR (nerve growth factor receptor)
- NIT2 (nitrilase family member 2)
- NPM1 (nucleophosmin 1)
- PACSIN2 (protein kinase C and casein kinase substrate in neurons 2)
- PGM2L1 (phosphoglucomutase 2 like 1)
- PIR (pirin)
- PITPNB (phosphatidylinositol transfer protein beta)
- POLR1D (RNA polymerase I and III subunit D)
- PPFIA1 (PPFI scaffold protein A1)
- PPP1R12BP1 (protein phosphatase 1 regulatory subunit 12B pseudogene 1)
- PRKAR1A (protein kinase cAMP-dependent type I regulatory subunit alpha)
- PTPN23 (protein tyrosine phosphatase non-receptor type 23)
- PYCARD (PYD and CARD domain containing)
- PYGB (glycogen phosphorylase B)
- QDPR (quinoid dihydropteridine reductase)
- RAB38 (RAB38, member RAS oncogene family)
- RAB5A (RAB5A, member RAS oncogene family)
- RDX (radixin)
- RGS10 (regulator of G protein signaling 10)
- RHOA (ras homolog family member A)
- RSRC2 (arginine and serine rich coiled-coil 2)
- SERPINE2 (serpin family E member 2)
- SH3BGRL3 (SH3 domain binding glutamate rich protein like 3)
- SKIC8 (SKI8 subunit of superkiller complex)
- SNCA (synuclein alpha)
- SND1 (staphylococcal nuclease and tudor domain containing 1)
- SNX1 (sorting nexin 1)
- SNX5 (sorting nexin 5)
- SNX9 (sorting nexin 9)
- STARD7 (StAR related lipid transfer domain containing 7)
- STUB1 (STIP1 homology and U-box containing protein 1)
- STX7 (syntaxin 7)
- STXBP1 (syntaxin binding protein 1)
- TMX4 (thioredoxin related transmembrane protein 4)
- TPMT (thiopurine S-methyltransferase)
- TRIM2 (tripartite motif containing 2)
- UPP1 (uridine phosphorylase 1)
- WDR48 (WD repeat domain 48)
- WDR73 (WD repeat domain 73)
- WRAP53 (WD repeat containing antisense to TP53)
- WRNIP1 (WRN helicase interacting protein 1)
- ZFYVE16 (zinc finger FYVE-type containing 16)

Lower abundance (100):
SPOUT1, APLF, TMPO, RP2, HOXD3, C19orf47, CSNK1D, LHPP, PCDHB4, SHCBP1, PITRM1, SF3B2, RAD54L2, GTF3C5, POLR3E, RBPJ, MIR4645, NUDT19, SGPL1, PTBP3, NCOA5, DNAJB4, ABL1, ELMOD2, HEBP2,
CDNF, SF3B1, DYNLL2, SCCPDH, BLTP3A, CPSF1, OFD1, SNX15, PTER, CCSER2, ACADL, TACC3, MED12, ARHGAP12, C2CD5, SLC2A1, PGAM5, DHRS1, PACS1, RBM17, SNRNP27, SRSF9, TDRKH, CRAT, COL6A2,
MRPL1, PPP3CA, NCOR1, CRBN, LRP10, SMAP1, SF3B4, SRPK1, RBMX, TRA2A, ASXL3, CHST14, TMEM63A, HELLS, TMTC3, RAB22A, MPC2, TDP1, RPP25, THOC6, SSNA1, CHERP, FADS1, PCSK1N, RBM34,
LMO7, SPEN, TMED8, CRNKL1, SLC20A2, GPC6, U2SURP, TERF2, TXNL4A, GAR1, ASCC3, MAGEC2, ZNF318, TM9SF2, PRPF4, CTR9, TOX4, SPAG5, BAZ1B, KIN, PRDX2, NUP210, STK3, RAB35, TNS4

Link: https://cellmodelpassports.sanger.ac.uk/passports/SIDM00974
